# negative regulation of MAP kinase activity (GO:0043407)

Organism: Caenorhabditis elegans
Source: WormEnrichr library GO Biological Process AutoRIF
Set type: genes linked to the term through PubMed papers that mention both

Genes (22):
- amx-2 (monoamine oxidase)
- atf-6 (Transcription factor atf-6 homolog)
- C25G6.3 (AMP-dependent synthetase/ligase domain-containing protein)
- cav-1 (Caveolin;Caveolin-1)
- cav-2 (Caveolin-2)
- daf-15 (Raptor N-terminal CASPase-like domain-containing protein)
- daf-16 (Forkhead box protein O)
- daf-2 (Insulin-like receptor subunit beta;Protein kinase domain-containing protein;receptor protein-tyrosine kinase)
- egl-19 (Voltage-dependent L-type calcium channel subunit alpha)
- egl-5 (Homeobox protein egl-5)
- fem-3 (Sex-determination protein fem-3)
- hsp-90 (Heat shock protein 90)
- let-60 (Ras protein let-60)
- lin-1 (ETS domain-containing protein)
- mpk-1 (Mitogen-activated protein kinase mpk-1)
- mrp-1 (ABC-type glutathione-S-conjugate transporter)
- olrn-1 (G_PROTEIN_RECEP_F1_2 domain-containing protein)
- pek-1 (Eukaryotic translation initiation factor 2-alpha kinase pek-1)
- pmk-1 (Mitogen-activated protein kinase pmk-1)
- skn-1 (BZIP domain-containing protein;Protein skinhead-1)
- unc-2 (Voltage-dependent calcium channel type A subunit alpha-1)
- xbp-1 (X-box-binding protein 1)
